GO term: P-type monovalent copper transporter activity
Species: Xenopus tropicalis
Database: Gene Ontology annotations
Description: Enables the transfer of a solute or solutes from one side of a membrane to the other according to the reaction: ATP + H2O + Cu+(in) = ADP + phosphate + Cu+(out).
Identifier: GO:0140581
Parent terms: is a copper ion transmembrane transporter activity; is a P-type ion transporter activity; is a ATPase-coupled monoatomic cation transmembrane transporter activity
Aspect: molecular function
Evidence codes: IBA biological aspect of ancestor; IEA electronic annotation

Genes annotated directly (2):
- atp7a (ATPase copper transporting alpha): enables, IEA; IBA
- atp7b (ATPase, Cu++ transporting, beta polypeptide): enables, IEA; IBA
